Organism: Nakaseomyces glabratus CBS 138
Source: Gene Ontology annotations
Aspect: molecular function
Evidence codes: IEA electronic annotation

Genes annotated directly (1):
- CAGL0F04895g: enables, IEA

GO term: 1,4-alpha-oligoglucan phosphorylase activity
Catalysis of the reaction: 1,4-alpha-D-glucosyl(n) + phosphate = 1,4-alpha-D-glucosyl(n-1) + alpha-D-glucose 1-phosphate.
Identifier: GO:0004645
Parent terms: is a hexosyltransferase activity
